GO term: tRNA-5-taurinomethyluridine 2-sulfurtransferase activity
Species: Macaca mulatta
Database: Gene Ontology annotations
Description: Catalysis of 5-taurinomethyluridine in tRNA + a [protein]-S-sulfanylcysteine + ATP + a reduced electron acceptor = a 5-taurinomethyl-2-thiouridine in tRNA + a [protein]-L-cysteine + AMP + an oxidized electron acceptor + diphosphate + H+.
Identifier: GO:0061708
Parent terms: is a sulfurtransferase activity; is a catalytic activity, acting on a tRNA
Aspect: molecular function
Evidence codes: IBA biological aspect of ancestor; IEA electronic annotation

Genes annotated directly (1):
- TRMU (tRNA mitochondrial 2-thiouridylase): enables, IBA; IEA
